microRNA set: Mad-Max complex (GO:0070443)
Species: Homo sapiens
Database: miEAA, GO Annotations indirect mature

microRNAs (99):
hsa-miR-320c, hsa-miR-6855-5p, hsa-miR-548bb-3p, hsa-miR-8065, hsa-miR-574-5p, hsa-miR-4500, hsa-miR-217-5p, hsa-miR-6737-5p, hsa-miR-6812-5p, hsa-miR-152-3p, hsa-miR-5093, hsa-miR-548h-3p, hsa-miR-525-5p, hsa-miR-93-5p, hsa-miR-4428, hsa-miR-98-5p, hsa-miR-6819-5p, hsa-let-7g-5p, hsa-miR-4651, hsa-miR-301a-5p, hsa-miR-603, hsa-miR-6755-3p, hsa-miR-28-3p, hsa-miR-223-5p, hsa-miR-7162-3p,
hsa-miR-190a-3p, hsa-miR-2110, hsa-miR-140-3p, hsa-let-7d-5p, hsa-miR-5692c, hsa-let-7a-5p, hsa-miR-202-3p, hsa-miR-5692b, hsa-miR-3180-5p, hsa-miR-19a-3p, hsa-miR-3912-5p, hsa-miR-4668-5p, hsa-let-7b-5p, hsa-miR-6747-5p, hsa-miR-4676-5p, hsa-miR-5583-3p, hsa-miR-6807-3p, hsa-miR-548as-3p, hsa-miR-5572, hsa-miR-4653-5p, hsa-let-7e-5p, hsa-let-7f-5p, hsa-miR-609, hsa-miR-301b-5p, hsa-miR-4429,
hsa-miR-320b, hsa-miR-29c-3p, hsa-let-7i-5p, hsa-let-7c-5p, hsa-miR-4480, hsa-miR-3170, hsa-miR-320a-3p, hsa-miR-146a-3p, hsa-miR-335-5p, hsa-miR-759, hsa-miR-548d-3p, hsa-miR-575, hsa-miR-320d, hsa-miR-7112-3p, hsa-miR-4533, hsa-miR-1185-2-3p, hsa-miR-4259, hsa-miR-365a-3p, hsa-miR-6858-3p, hsa-miR-548ac, hsa-miR-382-5p, hsa-miR-4725-3p, hsa-miR-1185-1-3p, hsa-miR-5011-5p, hsa-miR-511-3p,
hsa-miR-4305, hsa-miR-608, hsa-miR-125b-5p, hsa-miR-193b-3p, hsa-miR-6867-5p, hsa-miR-29a-3p, hsa-miR-6780b-5p, hsa-miR-3921, hsa-miR-5690, hsa-let-7f-2-3p, hsa-miR-19b-3p, hsa-miR-3148, hsa-miR-22-3p, hsa-miR-4711-5p, hsa-miR-651-3p, hsa-miR-138-5p, hsa-miR-4458, hsa-miR-4271, hsa-miR-4517, hsa-miR-4649-3p, hsa-miR-3675-3p, hsa-miR-548z, hsa-miR-520a-5p, hsa-miR-29b-3p
